# COG complex

Organism: Saccharomyces cerevisiae S288C
Source: Gene Ontology annotations
Aspect: cellular component
Evidence codes: IBA biological aspect of ancestor; IEA electronic annotation; IMP mutant phenotype; IPI physical interaction

A multisubunit tethering complex of the CATCHR family (complexes associated with tethering containing helical rods) that has a role in tethering vesicles to the Golgi prior to fusion. Composed of 8 subunits COG1-8.

Genes annotated directly (8):
- COG7 (Golgi transport complex subunit COG7): part of, IMP PMID:11703943; IPI PMID:15932880
- COG8 (Golgi transport complex subunit COG8): part of, IMP PMID:11703943; IPI PMID:15932880; IEA; IBA
- COG3 (Golgi transport complex subunit COG3): part of, IMP PMID:11703943; IPI PMID:15932880; IBA
- COG2 (Golgi transport complex subunit COG2): part of, IMP PMID:11703943; IPI PMID:15932880
- COG6 (Golgi transport complex subunit COG6): part of, IMP PMID:11703943; IPI PMID:15932880; IEA; IBA
- COG4 (Golgi transport complex subunit COG4): part of, IMP PMID:11703943; IPI PMID:15932880; IBA
- COG1 (Golgi transport complex subunit COG1): part of, IMP PMID:11703943; IPI PMID:15932880
- COG5 (Golgi transport complex subunit COG5): part of, IMP PMID:11703943; IPI PMID:15932880; IEA; IBA

Identifier: GO:0017119
Synonyms: conserved oligomeric Golgi complex; Golgi transport complex
Parent terms: is a vesicle tethering complex; part of Golgi apparatus
